Organism: Mus musculus
Source: Gene Ontology annotations
Aspect: biological process
Evidence codes: IEA electronic annotation; ISO sequence orthology

Genes annotated directly (4):
- Cat (catalase): involved in, IEA
- Edn1 (endothelin 1): involved in, IEA
- Scgb1a1 (secretoglobin, family 1A, member 1): involved in, IEA
- Tacr1 (tachykinin receptor 1): involved in, ISO; IEA

GO term: response to ozone
Any process that results in a change in state or activity of a cell or an organism (in terms of movement, secretion, enzyme production, gene expression, etc.) as a result of a ozone stimulus.
Identifier: GO:0010193
Parent terms: is a response to reactive oxygen species
